Relations of Homo sapiens BIN3 in curated interaction databases, through Pathway Commons

BIN3 interacts with ABI2 (IntAct/BioGRID) [PMID 32296183]; ARHGEF37 (BioGRID) [PMID 26186194, 33961781]; ATG16L1 (BioGRID) [PMID 37689310]; AZU1 (IntAct/BioGRID) [PMID 26186194, 28514442]; BICD2 (BioGRID) [PMID 28718761]; C14orf119 (IntAct/BioGRID) [PMID 32296183]; CDC42 (BioGRID) [PMID 31871319]; CFTR (IntAct) [PMID 29924966]; COG1 (IntAct/BioGRID) [PMID 28514442]; COG7 (IntAct/BioGRID) [PMID 28514442]; DNMBP (IntAct/BioGRID) [PMID 18654987, 26186194, 32203420, 33961781, 35271311]; ENG (IntAct/BioGRID) [PMID 31540324]; ERH (BioGRID) [PMID 17353931]; FBXO8 (IntAct/BioGRID) [PMID 28514442]; GINS4 (IntAct/BioGRID) [PMID 32296183]; GTF3C3 (IntAct/BioGRID) [PMID 28514442]; GTF3C6 (IntAct/BioGRID) [PMID 28514442]; MAD2L2 (BioGRID) [PMID 30022168]; NME2P1 (IntAct/BioGRID) [PMID 28514442]; NXF1 (IntAct/BioGRID) [PMID 32296183]; OSBPL1A (BioGRID) [PMID 26186194, 33961781]; PCM1 (IntAct/BioGRID) [PMID 28514442]; PEX11B (IntAct/BioGRID) [PMID 28514442]; PICK1 (IntAct/BioGRID) [PMID 26186194, 28514442, 33961781]; POLR1C (IntAct/BioGRID) [PMID 32296183].
BIN3 interacts with PYGB (IntAct/BioGRID) [PMID 28514442]; RET (BioGRID) [PMID 28514442]; RIN3 (BioGRID) [PMID 32552912]; RPRD1B (IntAct/BioGRID) [PMID 32296183]; SEC63 (IntAct/BioGRID) [PMID 28514442]; SHMT2 (BioGRID) [PMID 22658674]; SNX1 (IntAct/BioGRID) [PMID 26186194, 28514442, 33961781]; SNX33 (BioGRID) [PMID 33961781]; SNX5 (IntAct/BioGRID) [PMID 26186194, 28514442, 33961781]; SORT1 (IntAct/BioGRID) [PMID 26496610]; SYNCRIP (IntAct/BioGRID) [PMID 26496610]; TJP2 (BioGRID) [PMID 35271311]; TOP1 (BioGRID) [PMID 35271311]; TRIM67 (BioGRID) [PMID 36215168]; TRIM69 (IntAct/BioGRID) [PMID 32296183]; TXLNA (IntAct/BioGRID) [PMID 32296183]; UBL5 (IntAct/BioGRID) [PMID 32296183]; VCP (BioGRID) [PMID 29599191]; XPO1 (BioGRID) [PMID 26673895].